microRNA set: endodermal cell fate commitment
Species: Homo sapiens
Database: miEAA, miRPathDB GO Biological process mature

microRNAs (12):
hsa-miR-140-5p, hsa-miR-145-5p, hsa-miR-146a-5p, hsa-miR-196b-5p, hsa-miR-200a-3p, hsa-miR-200a-5p, hsa-miR-34a-5p, hsa-miR-34c-5p, hsa-miR-429, hsa-miR-6076, hsa-miR-624-3p, hsa-miR-6797-3p
